# Thyroid cancer

Organism: Mus musculus
Source: miEAA, KEGG mature

microRNAs (114):
- mmu-miR-210-3p
- mmu-miR-324-3p
- mmu-miR-3078-5p
- mmu-miR-1898
- mmu-miR-19b-3p
- mmu-miR-34a-5p
- mmu-miR-344e-3p
- mmu-let-7b-5p
- mmu-miR-302d-3p
- mmu-miR-185-5p
- mmu-miR-3064-5p
- mmu-miR-669m-5p
- mmu-miR-7b-5p
- mmu-miR-875-3p
- mmu-miR-5101
- mmu-miR-466q
- mmu-miR-128-3p
- mmu-miR-223-3p
- mmu-miR-466i-3p
- mmu-miR-295-3p
- mmu-miR-129-2-3p
- mmu-miR-495-3p
- mmu-miR-677-5p
- mmu-miR-466n-3p
- mmu-miR-466j
- mmu-miR-680
- mmu-miR-466m-5p
- mmu-miR-1897-5p
- mmu-miR-17-5p
- mmu-miR-129-1-3p
- mmu-miR-143-3p
- mmu-miR-124-3p
- mmu-miR-124-5p
- mmu-miR-451a
- mmu-miR-466c-3p
- mmu-miR-1958
- mmu-miR-29b-3p
- mmu-miR-294-3p
- mmu-miR-412-3p
- mmu-miR-126a-5p
- mmu-miR-3085-3p
- mmu-miR-340-5p
- mmu-miR-703
- mmu-miR-466a-3p
- mmu-miR-345-3p
- mmu-miR-291a-3p
- mmu-miR-27b-3p
- mmu-let-7c-5p
- mmu-miR-669m-3p
- mmu-miR-26b-5p
- mmu-miR-208b-3p
- mmu-miR-466p-3p
- mmu-miR-30e-5p
- mmu-miR-208a-3p
- mmu-miR-709
- mmu-miR-466d-3p
- mmu-miR-2183
- mmu-miR-434-3p
- mmu-miR-467g
- mmu-miR-344d-3p
- mmu-miR-200a-3p
- mmu-miR-362-5p
- mmu-miR-155-5p
- mmu-miR-692
- mmu-miR-410-3p
- mmu-miR-15a-5p
- mmu-miR-499-5p
- mmu-miR-362-3p
- mmu-miR-122-5p
- mmu-miR-466h-5p
- mmu-miR-467f
- mmu-miR-466o-3p
- mmu-miR-125b-5p
- mmu-miR-195a-5p
- mmu-miR-329-3p
- mmu-miR-181a-5p
- mmu-miR-149-5p
- mmu-miR-291b-3p
- mmu-miR-1192
- mmu-miR-129-5p
- mmu-miR-378a-3p
- mmu-miR-203-5p
- mmu-miR-466f-3p
- mmu-miR-224-5p
- mmu-miR-16-5p
- mmu-miR-24-3p
- mmu-miR-5116
- mmu-miR-138-5p
- mmu-miR-27a-3p
- mmu-miR-145a-5p
- mmu-miR-10b-5p
- mmu-miR-758-3p
- mmu-miR-1896
- mmu-miR-302a-3p
- mmu-miR-466e-3p
- mmu-miR-1b-5p
- mmu-miR-466m-3p
- mmu-miR-297b-3p
- mmu-miR-669o-3p
- mmu-miR-669a-3-3p
- mmu-miR-449a-5p
- mmu-miR-690
- mmu-miR-136-5p
- mmu-miR-9-5p
- mmu-miR-466b-3p
- mmu-miR-146a-5p
- mmu-miR-467a-5p
- mmu-miR-669a-3p
- mmu-miR-23a-3p
- mmu-miR-491-5p
- mmu-miR-301b-3p
- mmu-miR-463-3p
- mmu-miR-1983
- mmu-miR-296-3p
